Transcription factor: NKX2-6 (NK2 homeobox 6)
Species: Homo sapiens
Database: ChEA3 tissue library, hematopoietic
Content: genes co-expressed with the factor in samples of this tissue

Co-expressed genes (300):
BCAR1P2, BCAR1P1, PRLH, AC003958.1, KRT41P, POU5F1P2, RP11-63K6.5, TIMM9P3, CICP2, GGTLC1, KRTAP20-4, KRTAP5-11, CEACAMP7, PPP1R14BP5, RP1-90J20.10, CTD-2302E22.5, OR6M2P, RP11-432M24.4, GAMTP2, NFYB, ABHD11, OFD1P13Y, B4GALNT2, RBM41, MAP2K1P1,
RP11-397E7.4, GNB1L, ATP6V0E1, DNAJA2, RP11-317P15.6, CES3, PXMP4, ANGPTL8, IMPA2, CTC-360J11.6, TEX36, RP11-767C6.1, IQUB, RP11-334E6.2, GHRHR, TMED8, RP11-769N22.2, SEL1L2, AC007325.4, C20orf141, RYKP1, ARMCX4, ZNF788P, DAZL, OFD1P11Y,
GMNN, MYOCD, CXorf58, ARL2BP, PHB1P17, SH2D6, TNFRSF11A, UBE2A, INCENP, TXNRD1, HDGFP1, POTEG, AMPH, RP11-334E6.4, UBE2I, KRTAP4-1, OLA1P3, SF3B2, SFXN1, MRPL33, FAM168A, BMS1P17, BRD7P2, TIMELESS, RP11-1267H10.2,
MMACHC, CERKL, AC006499.1, CCDC127, GNG7, DBI, BRI3BP, RP11-249L12.1, UBE2T, RP11-146D12.5, GUSBP4, SLC16A8, MIEF1, BAIAP2L1, NAPSA, PPIB, SERBP1P5, SERBP1P1, TK1, MIER2, HIP1, CECR7, OR4S1, PATE4, TBX6,
SPATA12, HMGB1, SMIM10L2A, RP11-718L23.1, PNPLA8, ZC3H13, SEPHS1P6, APOOP3, ARHGAP28, SEPHS1, TRIM60P9Y, GALK2, RETN, PSG6, RP11-673C5.1, PRSS29P, NLRC4, BCL2L14, CGB2, CDKN2D, PRR16, TRPS1, TMEFF1, MAP3K9, RP11-941H19.2,
CCER1, TMEM132E, RNF34, TRIM60P15, SERBP1, MRPL20, DIAPH3, ZNF493, SLC35F3, ACOT11, TEX13C, CTSV, MPDZ, AC107081.1, ANXA13, GJA8, TRIM46, OR6M3P, RP11-457K10.2, RP11-174O3.1, RNF135, RP4-614C10.4, PRR29, BANF2, KCNG1,
SLC26A11, RP11-331G2.6, CTC-463N11.1, GTF2IP3, LST1, PIPOX, MATN3, TXNDC15, TMEM107, DOC2A, EDN2, CENPB, GUSBP6, PRSS42P, KCTD21, TLL1, S100P, RCC2P6, SCIN, ANKRD62, TMEM79, GGT1, KRT8P24, LRRC10, AACSP1,
DESI1, HOOK2, LRRC41, TBPL2, CAPZB, PIK3C2G, TPX2, MEIOC, LCP1, MRPL19, RPL7L1P13, OSGIN1, POTEM, SV2B, EEF1A1P39, UQCC3, RSL24D1P6, CAMTA1, P2RX3, RBBP8NL, RTL10, MYOM3, RP11-293B20.2, C16orf89, ADRB3,
GPR12, ARGFX, AKR1B10, REPS2, TRIM49B, SUV39H2, MRPL22, FGFR3, DCK, SPTLC2, DNAI4, GNRHR2, TMEM138, METTL21EP, RP11-197P3.1, SHISAL2A, HMGB1P38, RNF224, OR7E129P, ZBP1, EBF2, ITGA3, BICRA, OVCH1, ARMH4,
KCNK3, GRXCR2, ZDHHC2, VRTN, GGT6, AL139333.1, RAD21L1, TACR3, TNFRSF1B, PCDH17, NAGA, ZYG11A, MMP21, SERTAD4, IQCN, LYPD1, KCTD12, KCNH6, BICD2, NALCN, KIAA2012, C14orf39, SSX1, RP11-113C12.2, COL19A1,
SRP54-AS1, PATZ1, VIPR2, CRTAM, COL13A1, KIR3DX1, NTRK3, LCE1F, PNPLA4, MLXIPL, RP4-800G7.2, GAPT, STC2, OPRD1, UMOD, C5, LY6K, AC074117.13, RNF207, NR1I3, AC007969.5, GABRE, RP11-1217F2.22, TOR1AIP2, MGAT4C,
PPP2R2B, COL6A3, CHST9, DUOXA1, AC012454.4, LOC102723475, SOX9, THSD4, ZNF486, IRS1, ABCC10, MYO3A, UQCRQ, SLC26A10P, HMGB1P5, OTUD4P1, VWA3B, FEZ1, CPAMD8, SIGLECL1, ERV3-1, CASP14, SLC25A3P1, DMBT1, PPP4R3B
